# developmental dysplasia of the hip

Organism: Mus musculus
Source: Alliance of Genome Resources disease annotations
Evidence codes: IEA electronic annotation

A bone development disease characterized by abnormality of the seating of the femoral head in the acetabulum.

Associated genes (2):
- Lrp1 (low density lipoprotein receptor-related protein 1): implicated via orthology, IEA based on LRP1 (Hsa)
- Trim33 (tripartite motif-containing 33): implicated via orthology, IEA based on TRIM33 (Hsa)

Further genes annotated to more specific terms (1):
- Gdf5 (growth differentiation factor 5)

Identifier: DOID:0060930
Synonyms: acetabular dysplasia; DDH; developmental hip dysplasia
Parent terms: is a bone development disease; is a Congenital Hip Dislocation
Child terms with annotated genes: developmental dysplasia of the hip 1 (1)
